GO term: negative regulation of chemokine (C-C motif) ligand 5 production
Species: Homo sapiens
Database: Gene Ontology annotations
Description: Any process that stops, prevents, or reduces the frequency, rate, or extent of production of chemokine (C-C motif) ligand 5.
Identifier: GO:0071650
Synonyms: negative regulation of CCL5 production; negative regulation of RANTES production; negative regulation of Regulated upon Activation, Normal T-cell Expressed, and Secreted production
Parent terms: is a negative regulation of chemokine production; is a regulation of chemokine (C-C motif) ligand 5 production
Regulates: negatively regulates chemokine (C-C motif) ligand 5 production
Aspect: biological process
Evidence codes: IEA electronic annotation; IMP mutant phenotype; ISS sequence or structural similarity; TAS traceable author statement

Genes annotated directly (6):
- IL10 (interleukin 10): involved in, TAS PMID:19262501
- ARG2 (arginase 2): involved in, IEA
- TICAM2 (TIR domain containing adaptor molecule 2): involved in, IMP PMID:19412184
- SIRPA (signal regulatory protein alpha): involved in, ISS (occurs in macrophage; part of cellular response to lipopolysaccharide)
- OAS3 (2'-5'-oligoadenylate synthetase 3): involved in, IMP (occurs in myeloid cell; part of defense response to virus) PMID:30078389
- MUL1 (mitochondrial E3 ubiquitin protein ligase 1): involved in, IMP PMID:23399697
